Organism: Homo sapiens
Source: miEAA, miRTarBase mature

microRNAs (44):
hsa-miR-4478 hsa-miR-4649-3p hsa-miR-606 hsa-miR-6884-5p hsa-miR-149-3p hsa-miR-5011-5p hsa-miR-30c-2-3p hsa-miR-203a-3p hsa-miR-190a-3p hsa-miR-1827 hsa-miR-665 hsa-miR-653-5p hsa-miR-3929 hsa-miR-6799-5p hsa-miR-3689a-3p hsa-miR-6883-5p hsa-miR-4768-3p hsa-miR-30c-1-3p hsa-miR-30b-3p hsa-miR-887-5p hsa-miR-223-5p hsa-miR-7160-5p hsa-miR-940 hsa-miR-6808-5p hsa-miR-1273h-5p
hsa-miR-4728-5p hsa-miR-3689b-3p hsa-miR-106b-5p hsa-miR-1277-5p hsa-miR-6867-5p hsa-miR-4722-5p hsa-miR-6779-5p hsa-miR-485-5p hsa-miR-3689c hsa-miR-6788-5p hsa-miR-890 hsa-miR-6785-5p hsa-miR-5585-3p hsa-miR-34b-3p hsa-miR-511-3p hsa-miR-6893-5p hsa-miR-574-5p hsa-miR-6780a-5p hsa-miR-7106-5p

microRNA set: SMAD9
